Set: Hereditary Multiple Exostoses
Species: Homo sapiens
Database: Enrichr library DisGeNET
Set type: genes associated with a disease
Resource: https://www.disgenet.org

Genes (20):
ACVR2A ALX4 GRPR MSX2 EXT2 STATH TRPS1 HPSE HSPG2 MSC SLC35B2 MMP12 PTPN11 SDC2 UXS1 TCF7L2 EXT3 LDLR EXT1 GPC4
